TAFA5 (Homo sapiens): relations recorded in curated interaction databases

TAFA5 interacts with ADGRV1 (BioGRID) [PMID 33961781]; ASPH (BioGRID) [PMID 33961781]; DCBLD2 (BioGRID) [PMID 33961781]; FAT4 (BioGRID) [PMID 33961781]; FREM2 (BioGRID) [PMID 33961781]; GPR37 (IntAct/BioGRID) [PMID 28298427]; HNRNPL (BioGRID) [PMID 28611215]; LNPEP (BioGRID) [PMID 33961781]; LRRC4B (BioGRID) [PMID 33961781]; NEBL (BioGRID) [PMID 33961781]; PLTP (BioGRID) [PMID 33961781]; SDK2 (BioGRID) [PMID 33961781]; TENM3 (BioGRID) [PMID 33961781]; TMEM67 (BioGRID) [PMID 33961781]; VWDE (BioGRID) [PMID 33961781].